# hip dislocation

Organism: Mus musculus
Source: Mouse Genome Informatics, Mammalian Phenotype annotations of single-gene genotypes

displacement of the femur from its normal location in the hip joint

Genes whose perturbation gives this phenotype (3):
- Ccn3 (cellular communication network factor 3): Ccn3<tm1Cabo>/Ccn3<+> PMID:18289368; Ccn3<tm1Cabo>/Ccn3<tm1Cabo> PMID:18289368
- Fign (fidgetin): Fign<fi>/Fign<fi>
- Idua (iduronidase, alpha-L): Idua<tm1Clk>/Idua<tm1Clk> PMID:9660052

Identifier: MP:0030796
Synonyms: dislocated hip
Parent terms: is a joint dislocation; is a abnormal hip joint morphology
